Organism: Mus musculus
Source: Enrichr library MGI Mammalian Phenotype Level 4 2024
Set type: genes associated with a phenotype
Resource: http://www.informatics.jax.org/

Genes (35):
Ap1g1, Akt1, Ucp1, Trhr, Duoxa2, Ttr, Thra, Slc26a7, Cxcr2, B4galt1, Slc5a5, Dio3, Pax8, Crym, Runx2, Pnpla7, Pomc, Slc16a2, Ncf2, Vgf, Med1, Slc30a10, Sirt1, Tshr, Cand2,
Thrb, Pdyn, Ncor1, Ghr, Oat, Duox2, Gdap2, Tg, Lhx3, Trh

Set: Decreased Circulating Thyroxine Level MP:0005478
